Transcription factor: FOXP1 (forkhead box P1)
Species: Homo sapiens
Database: ChEA3, GTEx co-expression library
Content: the 300 genes whose expression follows the factor's most closely across GTEx samples

Co-expressed genes (299):
RBPMS, PPP1R12A, PDE5A, KCNMB1, TGFB1I1, SMTN, LPP, WWTR1, ACTN1, CALD1, DPYSL3, KANK2, LMOD1, MYL6, ILK, MYH11, MYLK, MYOCD, PDLIM7, MRGPRF, MYL9, SELENOM, MSRB3, IRAG1, LIMS2,
TNFSF12, PALLD, PGM5, RAP1A, CNN1, TEAD3, ITGA1, TSPAN2, FOXF2, TLN1, SYNM, SRF, MARVELD1, DHX35, KCNQ4, METTL24, CACNA1H, SORBS1, SEMA3A, FERMT2, CCDC102A, CSRP1, BMPR1A, GPC4, ANTXR2,
TES, SETD1B, PCSK7, RRAS, TNRC18, PRUNE2, LINC01278, PRICKLE2, PPP1R12B, SPOP, PARVA, SCMH1, STON1, BTC, FOXF1, SLMAP, PLEKHO1, EML1, PDZRN3, KCNMA1, VCL, SH3BGRL, PPP1CB, ABL1, KLHL42,
S1PR3, FGL2, FENDRR, UNC45A, HS1BP3, RASSF3, SOD3, ARHGAP10, COL4A6, TOR1AIP1, MRGPRF-AS1, NRP2, COL4A5, DORIP1, FOXP2, TCF7L1, NIBAN1, NKX6-1, EOGT, HOXA3, CHMP3, C1QTNF7, LZTS2, ANKS1A, PCDH7,
FLNA, CRTC3, GUCY1A1, MYADM, HOXA2, ATL3, CPXM2, ARHGEF25, RNF216-IT1, HOXB4, ESYT2, SEMA3E, BAG2, MAMDC2, WDR1, COL4A2, ADAMTSL3, CSPG4, SETBP1, ADARB1, ADH5, PPP1R12C, HOXB2, MOB2, CAVIN1,
USP12, TPM2, DSTN, EPHA7, TTC23, HOXA4, LRRFIP1, ATP2B4, SPEG, MXRA7, MANBAL, KCTD10, RASL12, DIAPH2, ACTA2-AS1, INPP5A, ACTG2, ALDH1B1, TBC1D1, OSBPL5, EMILIN1, TNS1, AFAP1, TPCN2, CACNA1C,
FBXL22, AOC3, DCHS1, HPSE2, PACERR, ROR2, CYSLTR1, NT5DC3, TRAF5, CHRM3, NTN1, TRMT61A, HOXB3, CC2D2A, SYDE1, ARHGEF17, RAB23, PKIG, TEAD2, ANGPTL1, LINC01695, NSMCE4A, ADCY5, WWC3, RSU1,
HMCN1, WLS, FBXO30, ADAMTS9-AS1, PPP1R14A, JPH2, ROCK1, RARB, GEM, TSHZ3, KLHL23, ARMC9, KIF7, PTGIS, DAPK3, SYDE2, OSR1, HMG20B, KIAA0753, RTL3, CCND2-AS1, MEIS1, ADAMTS9-AS2, MED22, USP3-AS1,
ZNF503, STON1-GTF2A1L, ARHGEF26, RGS2, GOLPH3, HECTD2, PDZRN4, GTF2A1L, HAND2, IL33, ANO6, SNX9, SERTAD4-AS1, TACR2, TAGLN, FILIP1L, CORO1C, INPP5B, DIXDC1, LDLRAD2, PTBP2, SYNPO2, ENAH, JAM3, LBR,
TACC1, RAB34, DVL3, BOC, STK38L, CLIC4, TMEM47, PKD2, MAFK, SIX5, DMPK, CNTNAP3B, KITLG, BLOC1S2, NR1H2, MINDY4, MLST8, YAP1, PTMS, CD27-AS1, TRIM47, TMEM109, GPR21, MICA, PDLIM4,
ADAM33, CRTAP, CACNB2, NFIA, PYGB, SSC5D, TRUB2, SLC29A1, MIR100HG, TARS2, ATF4, TMEM9B, LINC01266, HSPG2, SLC12A4, FAM20B, LSM11, DES, AGPAT3, AKT3, PHLDB2, TRPC6, GIPC3, UBE2Q2, SSBP2,
IGSF9B, MYO1C, TWSG1, MUS81, LINC00857, PRDM11, MFAP4, ATP8B2, THBS3, HAND2-AS1, LAMA5, COL8A2, NBL1, RELA, ITGA9, EHD2, DENND6A, MXI1, DACT3, INAFM2, EHBP1L1, TPM1, NME4, ARSB
